# PAFAH1B2

Organism: Homo sapiens
Source: Harmonizome dataset Pathway Commons Protein-Protein Interactions
Set type: interacting protein
Association: protein-protein associations from low-throughput or high-throughput protein-protein interaction data
Measurement: association by data aggregation

platelet-activating factor acetylhydrolase 1b, catalytic subunit 2 (30kDa). Platelet-activating factor acetylhydrolase (PAFAH) inactivates platelet-activating factor (PAF) into acetate and LYSO-PAF. This gene encodes the beta subunit of PAFAH, the other subunits are alpha and gamma. Multiple alternatively spliced transcript variants have been described for this gene. [provided by RefSeq, Jan 2014] (NCBI Entrez Gene Database, 5049)

Genes (440):
KRT1, DDX1, SSB, RTCB, IMPDH2, AHNAK, RALY, GSTO1, SF3B1, ILK, EIF4H, CAP1, RBM12, LSM12, MAP4, CCT2, AP2A2, ACIN1, GLUD1, ACOT13, FAU, TATDN1, QARS, RAB10, PDIA6,
CORO1B, NAPA, RPL27A, SMAP2, CBX3, MCM2, MRPL13, RPL29, OLA1, FEN1, ALDH1B1, H1-5, TLN1, CPSF7, CDK2, GLRX3, GDI2, KANK2, MAPRE1, PSMG2, PRMT1, ABHD14A, NUCLEOLIN, PI4KA, PLS3,
RPS26, SMCHD1, TPM3, BAG6, YWHAB, MDN1, AIMP2, EMG1, COMT, TAF1, MCM3, FUS, BAG2, COPE, RPL24, ALYREF, MRPS23, POLR2C, TRAF6, FDFT1, AP2A1, RPL15, HSPA5, HADHA, ITGB1,
CACYBP, AFDN, RCC1, PELP1, MRPS6, STXBP3, KRT10, SLC25A1, CELF2, EIF3F, MRTO4, YWHAQ, ANXA1, CLTC, SAR1A, RPLP2, EIF5, ALDOA, ARF6, UBE2M, GINS3, CAPZB, EPN1, NDUFA5, PRPF4,
ATP6V1B2, ACLY, GMPS, KIDINS220, ELAVL1, SNRPA, STOM, NDEL1, EFTUD2, NAT10, VAPA, CAND1, NARS1, MYH9, VPS26A, SEPTIN2, FLOT2, NDUFV2, AP2M1, HNRNPK, PPP1CA, NECAP2, PFKP, U2AF1, FSCN1,
ENO1, ACTBL2, KPNB1, EIF6, RPL31, SNU13, PDHB, YWHAH, PPP1R12C, FLOT1, SUB1, RPL23A, ZYX, SNRPE, KRT2, BZW2, IGF2BP3, HNRNPF, LASP1, SF3A3, H2BC12L, VCL, ARL2, H2AC1, SIPA1,
SYNCRIP, CCT5, SRP14, PRDX6, KRT18, TKT, YWHAZ, STON2, PICALM, DDX6, LGALS1, PINX1, NUP205, RPS15, IQGAP1, IPO4, PSMC6, IPO5, XPO1, NOP58, PAFAH1B1, LDHA, LRRC59, AARS1, ESYT2,
KRT31, DIAPH1, MSN, RPL13A, RAB35, MACF1, PDAP1, XRCC6, RAB5C, RPN1, CLIC5, PA2G4, DDX47, VASP, PSMG1, PPID, RPL7, GSTK1, USP39, G6PD, GALE, DHX15, TIMM50, CPNE1, USP15,
CKAP5, VPS35, SET, HNRNPA2B1, CNN2, SEC22B, NDE1, RPS10, ARPC4, H2BC11, UBE2N, SUPT5H, ZW10, SRSF3, MCM6, YES1, CSNK2B, TRAP1, RPL8, PDCD10, TUFM, TARS1, HSPA1B, RPL21, SRI,
TFRC, ACTN4, BAG3, IGF2R, PSMD11, RAP1GDS1, CAPZA1, RPS23, DNAJB1, NAPG, RAP1B, NCBP1, NDUFA9, REXO1, PKM, KRT5, NACA, ANP32B, PRPF19, PDIA4, SRSF1, PRDX3, ILF3, PSMA6, ACACA,
RAB11B, NDUFS3, RAE1, PTGES3, HMGA1, EPB41, PRKCB, HDAC1, MRPS34, PHGDH, ARHGEF1, HMGB1, AKR1C1, TTLL12, NUP210, PSMB1, EIF2S3, GART, LCP1, RAB7A, SSBP1, QKI, GSS, SRSF9, TUBB6,
ITGAV, ERLIN2, DIMT1, YWHAG, ITGA5, RCC2, SCRIB, PSMA2, CSNK2A1, RPA1, CLNS1A, RPS7, PRPS2, GAR1, EDIL3, PDLIM5, PPP1R18, PRKN, TUBB4B, PRKAB1, RPL5, TGM2, CLIC2, MPG, SLC3A2,
VPS28, PSMB2, RPL36, CCT3, RNH1, ACTR3, CAPZA2, CNOT1, POLR1C, PUF60, RPS24, SEPTIN9, RAC1, SEC24C, ATP5F1B, HNRNPH2, RBBP4, BROX, NDUFA2, YBX1, CORO1C, SEC61B, RPS16, MYL12B, CPSF6,
MCC, YTHDF2, PRMT5, PSMD13, LDHB, MYL6, RPL28, DLD, ESYT1, MDH2, ZFP36L1, NUP155, GTPBP4, PHB1, PSMB5, RUVBL2, PDCD5, RPA2, RPL10A, SNRPB, PPP5C, EEF2, ANXA2, FARSB, TPR,
FN1, ARPC3, PCNA, COPB1, PGAM5, ST13, NAE1, SNUPN, BMP2K, SNAP23, PFKL, ITGA4, KPNA2, MYL4, STX4, RSU1, DDX18, SPTBN1, ABCF1, DAB2, PPP2R1A, APOBEC3C, SF1, MPP1, XRCC5,
YWHAE, ATP5F1C, EIF3B, C1QBP, AP2B1, SEC23B, RPL14, KARS1, EPS15, TFAM, HNRNPDL, HECW2, PGK1, H2AZ2, TMOD3, EIF4A1, EIF5B, NPM1, SNRNP70, UBC, DHX30, RPL12, PSMB3, RPS25, MYH10,
MRPS28, PLPBP, ASF1A, EEF1B2, PSMA5, PPP2CA, TK1, PAFAH1B3, SNRPD3, FLNB, CCT4, RPL35, TRIP6, RTRAF, LRBA, ATP5F1A, TPM2, HSPG2, UBE2L3, STIP1, ECPAS, FERMT3, RPLP0, IDI1, FLNA,
PAICS, SND1, HMGB2, RAP2B, NHP2, SLA, GNAI3, CLTB, RPL6, EIF3K, TTC9C, NAA15, NME2, CFL1, RPL4

Link: http://www.ncbi.nlm.nih.gov/gene/5049
